Organism: Homo sapiens
Source: Enrichr library Jensen COMPARTMENTS
Set type: proteins located in a subcellular compartment
Resource: http://compartments.jensenlab.org/

Genes (14):
CNTF, GTPBP4, RYR1, NSF, BDNF, SLC17A7, MRPL40, ATCAY, IGF1R, SLC18A2, SLC32A1, CA2, SYN1, BANF1

Set: Presynaptic cytosol
